Organism: Homo sapiens
Source: Harmonizome dataset CTD Gene-Chemical Interactions
Set type: chemical
Association: gene-chemical associations by manual literature curation
Measurement: association by literature curation

Genes (37):
- BAX (BCL2 associated X, apoptosis regulator)
- H3-4 (H3.4 histone, cluster member)
- MAPK3 (mitogen-activated protein kinase 3)
- GYPA (glycophorin A (MNS blood group))
- DICER1 (dicer 1, ribonuclease III)
- APAF1 (apoptotic peptidase activating factor 1)
- BCL2 (BCL2 apoptosis regulator)
- ELK1 (ETS transcription factor ELK1)
- CDKN2A (cyclin dependent kinase inhibitor 2A)
- SRPK1 (SRSF protein kinase 1)
- AR (androgen receptor)
- CDK6 (cyclin dependent kinase 6)
- BMI1 (BMI1 proto-oncogene, polycomb ring finger)
- CGA (glycoprotein hormones, alpha polypeptide)
- AGO2 (argonaute RISC catalytic component 2)
- HDAC1 (histone deacetylase 1)
- PPARG (peroxisome proliferator activated receptor gamma)
- CASP3 (caspase 3)
- KAT5 (lysine acetyltransferase 5)
- SRPK2 (SRSF protein kinase 2)
- HDAC6 (histone deacetylase 6)
- SRSF2 (serine and arginine rich splicing factor 2)
- SOD1 (superoxide dismutase 1)
- CXCL8 (C-X-C motif chemokine ligand 8)
- EPX (eosinophil peroxidase)
- SOD2 (superoxide dismutase 2)
- MYC (MYC proto-oncogene, bHLH transcription factor)
- H4C16 (H4 histone 16)
- CASP9 (caspase 9)
- CDKN1A (cyclin dependent kinase inhibitor 1A)
- TP53 (tumor protein p53)
- ESR2 (estrogen receptor 2)
- KLK3 (kallikrein related peptidase 3)
- MAPK1 (mitogen-activated protein kinase 1)
- PRG2 (proteoglycan 2, pro eosinophil major basic protein)
- DNMT1 (DNA methyltransferase 1)
- PARK7 (Parkinsonism associated deglycase)

Set: Butyric Acid
A four-carbon straight-chain saturated fatty acid. (Chemical Entities of Biological Interest Ontology, CHEBI_30772)
Link: http://ctdbase.org/detail.go?type=chem&acc=D020148
